# DLX1 (distal-less homeobox 1)

Organism: Homo sapiens
Source: ChEA3 tissue library, hematopoietic
Content: genes co-expressed with the factor in samples of this tissue

Co-expressed genes (300):
RP11-805F19.4, BOP1, VARS1, GJD3, CYC1, HMGA1P1, SHOX2, DUSP5P1, PPP1R27, SLC4A11, ZIC2, HMX3, LONP1, UBE2SP2, WBP1LP2, WNT6, GRIN2D, OPLAH, CHST4, REEP6, SCRIB, HEPH, BARX1, CTD-2228K2.1, AC234582.2,
NKD2, MAGEA2, COLGALT2, RPP25, HMGA1, MAGEA9B, PLPPR3, RECQL4, ASPNAT, AP1S1, EPOP, SP9, RPS2, MAGEA2B, MAGEA12, SIX5, TMEM54, FIBCD1, ASS1, NOTUM, CCNO, RP11-201K10.3, OR1F1, DVL1, CTC-360G5.8,
MAGEA6, ONECUT2, HOXA13, UBE2S, RPL8, CBARP, NTSR1, WNT10B, GAGE2A, EEF2, PODXL2, TOMM40, CERS1, TMUB1, SLC52A2, SDC2, AMH, RP11-5A19.5, RP13-77O11.8, SSX15P, VIT, PSAT1, LGR4, DLX5, TRAP1,
RAC3, TSKS, RBM42, ITPKA, CCDC106, CTD-3074O7.7, YDJC, PCSK9, SEMA3G, SLC4A2, CBX8, FDXR, GAGE12F, GAGE12G, PFDN6, PYCR1, AHRR, UBE2SP1, ERICH2, FOXL2, PABPC1, GSTM3P1, AGRN, KIRREL2, BCL2L12,
HMX2, UBE2M, ICAM5, NOC2L, GAGE2E, NACC1, ECI1, RP11-357K9.2, SLC25A24P2, PACSIN3, XAGE1B, SLC39A7, CBS, YIF1B, CDKN2C, SOHLH1, SLC45A4, MAGEA3, AARS1, FOXP4, TTLL12, KCNN2, KIF2C, MTSS2, ATAD3A,
ISOC2, ARHGAP39, FGF21, ASNS, DDIT4, CSPG5, RHOXF2, ARHGEF25, TP73, SPR, KISS1R, JAG2, CLUH, TONSL, BAG6, ESRRA, SLC25A10, SEPTIN5, GLIS2, CTU1, KHSRP, CTD-2054N24.1, SHMT2, MYADML2, ACTN4,
LINGO1, CHAC1, RRS1, PRAME, FLNC, RANBP1, PRRC2A, HAPLN2, FOXA1, GAL, CCDC116, CTD-2575K13.6, GBX2, SLC25A1, LMNB2, MTHFD1L, KLHL17, ANKRD63, NR2F6, PSMD3, GTF2H4, CTXN1, PKP3, UQCRFS1P2, SYNGR3,
PRELID1, MAGEC2, SLC1A5, CIMAP1D, PGAM1, MAGEA4, CDRT15P2, CDC20, HIRA, KLK13, ADAT3, RPS9, SREBF1, DGCR2, RP11-350O14.18, DUSP13B, UBA2, PLK1, RFPL4B, KIFC1, SDF4, ENDOG, DNASE1L2, SATB2, SCAF1,
ALG1L13P, GLO1, PDCD2, NXF3, CENPB, AJM1, PTBP1, ALDH1A2, HCN2, CHERP, GDF1, STAR, PPFIA3, DAZAP1, MRPL12, TGFBR3L, CKB, CELSR2, HOXB9, SLC29A2, FCAMR, ISL2, DLX2, SESN2, CSAG3,
ZNF444P1, FLRT1, LMTK3, RNASEH1P1, NCR3LG1, SNCG, CSAG1, CAMSAP3, XAGE1A, C19orf81, PLXNA1, LTBP4, C1QBP, RP11-536P16.5, AC012512.1, ATF5, RP11-108F13.2, RCOR2, FOXD3, EPB41L3, CDT1, SLC26A10P, KRT12, RP11-622O11.5, ZNF598,
NFKBIL1, UPF1, JSRP1, RP11-626A5.2, RPL4, VPS37D, MAGEB2, APOC2, PRELID2P1, RP11-760D2.10, NELFB, NPM3, CARM1, MAGEB1, EIF5A, EEF1A1P5, POLRMTP1, NSMF, RP11-564D11.3, SPRR2D, IGF2R, SND1, HSF1, OTX1, SYMPK,
TEX15, CDC42EP1, NCOR1P2, CALM3, PDAP1, HJV, TRIB3, LRRC59, SEPTIN8, NRARP, SNX18P5, SACK1H, PPP1R14B, PRDM13, KLC2, PTP4A3, SLC39A14, STIP1, IRX3, HGH1, GOLGA2P7, SSBP4, CDC45, CCAR2, POLRMT
